# Factor XI deficiency congenital

Organism: Homo sapiens
Source: Enrichr library Rare Diseases AutoRIF Gene Lists
Set type: genes associated with a disease
Resource: https://amp.pharm.mssm.edu/geneshot/

Genes (13):
ABO RHD VWF HP ALG9 IDE HBD F12 LARS1 F11 APOE MARCO MAG
